Organism: Saccharomyces cerevisiae S288C
Source: Gene Ontology annotations
Aspect: cellular component
Evidence codes: IDA direct assay; IEA electronic annotation

Genes annotated directly (4):
- ALG13 (N-acetylglucosaminyldiphosphodolichol N-acetylglucosaminyltransferase catalytic subunit ALG13): located in, IEA
- DCP1 (Dcp1p): located in, IDA PMID:27146487
- DCP2 (decapping enzyme complex catalytic subunit): located in, IDA PMID:27146487
- DHH1 (DExD/H-box ATP-dependent RNA helicase DHH1): located in, IDA PMID:27146487

Further genes annotated to more specific terms (35):
GLK1, FAT1, SST2, YPF1, RIM8, MPF1, SNF7, HXK2, JSN1, PEP7, EMI2, HXK1, UFE1, STP22, GPA2, ATG20, PUF3, STE18, USE1, DOA1, RGS2, SEC22, GPA1, ALO1, ENO2,
SNX4, KIN1, STE4, NGK1, ALG14, RTN1, ALG1, SNX41, SEC20, ATG9

GO term: cytoplasmic side of membrane
The leaflet of a membrane that faces the cytoplasm, including any protein embedded in, attached to, or peripherally associated with it.
Identifier: GO:0098562
Parent terms: is a side of membrane
Child terms with annotated genes: cytoplasmic side of plasma membrane (12); cytoplasmic side of endosome membrane (4); cytoplasmic side of mitochondrial outer membrane (10); cytoplasmic side of transport vesicle membrane (1); cytoplasmic side of Golgi membrane (2); cytoplasmic side of endoplasmic reticulum membrane (7)
